Organism: Homo sapiens
Source: Gene Ontology annotations
Aspect: molecular function
Evidence codes: IBA biological aspect of ancestor; IDA direct assay; IEA electronic annotation; IMP mutant phenotype; ISS sequence or structural similarity; TAS traceable author statement

Genes annotated directly (8):
- SPPL2B (signal peptide peptidase like 2B): enables, IMP PMID:19114711; IMP PMID:22194595; IDA PMID:2313285; TAS; 1 more
- NCSTN (nicastrin): contributes to, IEA
- SPPL3 (signal peptide peptidase like 3): enables, IMP PMID:16873890; IDA PMID:2313285; IEA; IBA
- PSEN2 (presenilin 2): enables, IDA PMID:10497236; IDA PMID:10652302; IDA PMID:16752394; IDA PMID:27293189; 3 more
- SPPL2C (signal peptide peptidase like 2C): enables, IEA; ISS; IBA
- SPPL2A (signal peptide peptidase like 2A): enables, IDA PMID:2313285; TAS; IEA; IBA
- PSEN1 (presenilin 1): enables, IMP PMID:17428795; IDA PMID:26280335; IEA; IBA
- HM13 (histocompatibility minor 13): enables, IMP PMID:16873890; IDA PMID:25239945; TAS; IEA; 1 more

Shown not to apply (1):
- SPPL2B : enables, IMP PMID:16873890

Complexes and other annotated entities (1):
- Gamma-secretase complex, APH1A-PSEN1 variant: enables, IDA PMID:15274632

GO term: aspartic endopeptidase activity, intramembrane cleaving
Catalysis of the hydrolysis of nonterminal peptide bonds in a polypeptide chain, occurring within a membrane.
Identifier: GO:0042500
Parent terms: is a aspartic-type endopeptidase activity
